Relations of Homo sapiens EEF1E1-BLOC1S5 in curated interaction databases, through Pathway Commons

EEF1E1-BLOC1S5 interacts with NEIL3 (BioGRID) [PMID 35031058]; TRIM67 (BioGRID) [PMID 36215168].